# Activated macrophage, Spleen

Organism: Mus musculus
Source: CellMarker 2.0
Tissue: Spleen
Condition: normal

Marker genes (1):
- Nos2 (nitric oxide synthase 2, inducible): reported as iNOS; experiment (PMID 32802194)

Papers: [ 18 F]CB251 PET/MR imaging probe targeting translocator protein (TSPO) independent of its Polymorphism in a Neuroinflammation Model. Theranostics 2020 (PMID 32802194)
